# PMC8454054-13059 2021 2489 MOESM17 ESM.txt--SOX10 SOX10

Organism: Homo sapiens
Source: Enrichr library Rummagene transcription factors
Set type: gene sets mined from supplementary tables of open-access papers
Resource: https://rummagene.com/

Genes (250):
C1D, TMEFF2, LHFPL2, OSBPL8, BCL6, MEGF10, EYA4, FAM120B, TKT, SOX8, SORL1, SLC25A25, CADM4, MACF1, SULF2, HES1, CAPZB, KIFC3, MRAS, EPHA4, CCNY, MAL, PID1, RPLP0, ABHD12B,
KCNQ5, FA2H, ZFP36L1, COL11A1, FLRT3, CITED4, CDH19, MPZL1, PHLDA1, PRR5L, CAPN2, NDFIP2, HIPK2, PADI2, PI4KB, AJAP1, POMT2, SPRED2, SH3GL2, RASSF8, SGIP1, HECW2, HEY1, NDRG1, ABTB2,
SRGAP2, SLC5A3, MAP6D1, B3GALT1, GJC2, CAND1, FRY, LMX1B, DPP6, ESRRG, PITPNB, TSHZ1, TF, GPR37L1, HIP1R, CADM2, MATCAP2, EDN3, PRRX1, HSF2, NRCAM, DDX59, CTDSP2, TNC, PREX1,
SEMA6D, FBXW8, TLR4, KCNJ10, RIC3, SPTBN1, SALL1, PTPN6, HOMER1, B3GNT7, CACNA2D1, LRPPRC, ATP9B, OTUD7B, CDC42EP1, PPP4R2, LRP11, TGOLN2, RAPGEF2, ZBTB38, RASL12, UNC80, ID3, OLIG1, FAF1,
ALCAM, ELFN2, C1QTNF1, PCDH20, MAP3K1, SH2D3C, JARID2, AGPAT4, MAG, SLC27A1, FAIM, PAG1, LYL1, VIM, RBMS1, DPYD, SOX9, BCAT1, ZMYND8, CNP, EFNB2, PTPRK, LRRC28, PRIMA1, GRIK4,
CERCAM, EIF4G3, PPP3CA, ARHGAP26, ACSBG1, BNC2, SLC25A13, SHC3, SNX22, MATN2, LRRTM4, FAM78B, AKT3, HIVEP2, ETV5, MBNL2, FGFRL1, MARCKSL1, FRAS1, FZD1, BCAN, LPAR3, SNTA1, LRRC8D, RND3,
RUNX2, TTYH1, CLASP1, SLC6A9, SMYD3, FABP5, PLXNA4, CACNA1E, MKNK1, KIF13A, GRIK2, ARHGAP23, CLIP4, TUB, HMG20A, KCNA5, DAO, OLFML3, PMP2, APP, WSCD1, FAM43A, ATL2, IL1RAP, FABP5P3,
ERMN, KHDRBS3, KPNA3, ATP11B, NLGN1, DLG1, NCK2, RPLP0P6, CHAD, EFHD2, SOX2, POLR2F, CSRNP3, CEP68, MCTP1, DNAJC13, IRX1, CDK5RAP2, SDC3, ATP1A1, GTF3C4, INSIG2, SOX10, OLIG2, KCNH7,
PPP1R9A, RASSF10, SOX1, EPC2, ATF7IP, TMEM167B, SCARF2, KIF5C, ELMO1, LASP1, MFGE8, NTN4, HR, SACS, GNAQ, CLK3, DNAJB2, FMNL1, NUDT2, PMP22, GALE, NKX2-8, LPAR1, ADORA1, SRRM4,
ZEB2, SFXN5, ENHO, FAM174B, ATP10B, NPTN, GPR37, PRDM2, SNAPC5, ACLY, LARP6, RAPGEF4, EEA1, MAPKAPK2, PICK1, TUBA1A, LMO3, LRIG1, ZNF385B, HEG1, SMOX, PENK, FAR1, RGMA, CUEDC1

Study: PMC8454054
